Organism: Drosophila melanogaster
Source: Gene Ontology annotations
Aspect: biological process
Evidence codes: ISS sequence or structural similarity

Genes annotated directly (3):
- CG11158 (uncharacterized protein): involved in, ISS
- CG12177 (uncharacterized protein): involved in, ISS
- CG5418 (uncharacterized protein): involved in, ISS

Further genes annotated to more specific terms (6):
- CG6330 (uncharacterized protein)
- CG8353 (uncharacterized protein)
- CG3788 (uncharacterized protein)
- CG8349 (uncharacterized protein)
- CG17224 (uncharacterized protein)
- CG8360 (uncharacterized protein)

GO term: pyrimidine nucleoside catabolic process
The chemical reactions and pathways resulting in the breakdown of one of a family of organic molecules consisting of a pyrimidine base covalently bonded to a sugar ribose (a ribonucleoside) or deoxyribose (a deoxyribonucleoside).
Identifier: GO:0046135
Synonyms: pyrimidine nucleoside breakdown; pyrimidine nucleoside catabolism; pyrimidine nucleoside degradation
Parent terms: is a pyrimidine nucleoside metabolic process; is a nucleoside catabolic process; is a pyrimidine-containing compound catabolic process
Child terms with annotated genes: pyrimidine deoxyribonucleoside catabolic process (3); pyrimidine ribonucleoside catabolic process (3)
